GO term: polyamine biosynthetic process
Species: Dictyostelium discoideum
Database: Gene Ontology annotations
Description: The chemical reactions and pathways resulting in the formation of polyamines, any organic compound containing two or more amino groups.
Identifier: GO:0006596
Synonyms: polyamine anabolism; polyamine biosynthesis; polyamine formation; polyamine synthesis
Parent terms: is a polyamine metabolic process; is a biogenic amine biosynthetic process
Child terms with annotated genes: spermine biosynthetic process (1); spermidine biosynthetic process (2); putrescine biosynthetic process (2)
Aspect: biological process
Evidence codes: IEA electronic annotation

Genes annotated directly (3):
- odc (Orn/DAP/Arg decarboxylase 2 domain-containing protein): involved in, IEA
- ddcB (group IV decarboxylase): involved in, IEA
- spsA (hypothetical protein): involved in, IEA

Further genes annotated to more specific terms (1):
amd1
